GO term: autolysosome
Species: Mus musculus
Database: Gene Ontology annotations
Description: A type of secondary lysosome in which a primary lysosome has fused with the outer membrane of an autophagosome or amphisome. It is involved in the second step of autophagy in which it degrades contents with acidic lysosomal hydrolases.
Identifier: GO:0044754
Synonyms: AVd; degrading autophagic vacuole
Parent terms: is a secondary lysosome
Child terms with annotated genes: autolysosome membrane (7); autolysosome lumen (1)
Aspect: cellular component
Evidence codes: IDA direct assay; IEA electronic annotation; ISO sequence orthology; ISS sequence or structural similarity

Genes annotated directly (15):
- C9orf72 (C9orf72, member of C9orf72-SMCR8 complex): located in, ISS; IEA; ISO
- Cln3 (CLN3 lysosomal/endosomal transmembrane protein, battenin): located in, IDA PMID:16714284
- Fth1 (ferritin heavy polypeptide 1): located in, IEA; ISO; ISO PMID:25327288
- Ftl1 (ferritin light polypeptide 1): located in, IEA; ISO; ISO PMID:25327288
- Irgm1 (immunity-related GTPase family M member 1): located in, IDA (part of macrophage) PMID:16888103
- Lamp1 (lysosomal-associated membrane protein 1): located in, IDA PMID:26284655
- Lamp2 (lysosomal-associated membrane protein 2): located in, IEA; ISO PMID:25327288
- Lrrk2 (leucine-rich repeat kinase 2): located in, IEA; ISO
- Map1lc3a (microtubule-associated protein 1 light chain 3 alpha): located in, ISO PMID:25327288
- Map1lc3b (microtubule-associated protein 1 light chain 3 beta): located in, IDA PMID:26284655
- Ncoa4 (nuclear receptor coactivator 4): located in, ISS; IEA; ISO; ISO PMID:25327288
- Pik3c3 (phosphatidylinositol 3-kinase catalytic subunit type 3): located in, IEA; ISO PMID:25327288
- Plekhm1 (pleckstrin homology and RUN domain containing M1): located in, ISS; IEA; ISO
- Plekhm2 (pleckstrin homology and RUN domain containing M2): located in, ISS
- Sqstm1 (sequestosome 1): located in, IDA PMID:26284655; IEA; ISO

Further genes annotated to more specific terms (7):
Rab30 Stx17 Gaa Rab39b Rab39a H2-Eb2 H2-Eb1
